Set: hsa-miR-492
Species: Homo sapiens
Database: Harmonizome dataset TargetScan Predicted Conserved microRNA Targets
Description: microRNA 492. microRNAs (miRNAs) are short (20-24 nt) non-coding RNAs that are involved in post-transcriptional regulation of gene expression in multicellular organisms by affecting both the stability and translation of mRNAs. miRNAs are transcribed by RNA polymerase II as part of capped and polyadenylated primary transcripts (pri-miRNAs) that can be either protein-coding or non-coding. The primary transcript is cleaved by the Drosha ribonuclease III enzyme to produce an approximately 70-nt stem-loop precursor miRNA (pre-miRNA), which is further cleaved by the cytoplasmic Dicer ribonuclease to generate the mature miRNA and antisense miRNA star (miRNA*) products. The mature miRNA is incorporated into a RNA-induced silencing complex (RISC), which recognizes target mRNAs through imperfect base pairing with the miRNA and most commonly results in translational inhibition or destabilization of the target mRNA. The RefSeq represents the predicted microRNA stem-loop. [provided by RefSeq, Sep 2009] (NCBI Entrez Gene Database, 574449)
Link: http://www.targetscan.org/cgi-bin/targetscan/vert_70/targetscan.cgi?mirg=hsa-miR-492
Set type: microRNA
Association: target gene-microRNA associations predicted using conserved miRNA seed sequences
Measurement: association by computational motif search

Genes (109):
- KLC4 (kinesin light chain 4)
- CD44 (CD44 molecule (IN blood group))
- CCBE1 (collagen and calcium binding EGF domains 1)
- RPS6KA6 (ribosomal protein S6 kinase A6)
- UBR3 (ubiquitin protein ligase E3 component n-recognin 3)
- ATRN (attractin)
- AKIRIN1 (akirin 1)
- SPOPL (speckle type BTB/POZ protein like)
- FOXD1 (forkhead box D1)
- HPN (hepsin)
- MYH7B (myosin heavy chain 7B)
- TCAF1 (TRPM8 channel associated factor 1)
- MRPL10 (mitochondrial ribosomal protein L10)
- IGSF11 (immunoglobulin superfamily member 11)
- ATP5MF-PTCD1 (ATP5MF-PTCD1 readthrough)
- PTCD1 (pentatricopeptide repeat domain 1)
- SLC44A1 (solute carrier family 44 member 1)
- ABTB3 (ankyrin repeat and BTB domain containing 3)
- MAT2A (methionine adenosyltransferase 2A)
- PPP6R1 (protein phosphatase 6 regulatory subunit 1)
- PARVA (parvin alpha)
- SOCS7 (suppressor of cytokine signaling 7)
- VAX1 (ventral anterior homeobox 1)
- ADAMTS1 (ADAM metallopeptidase with thrombospondin type 1 motif 1)
- TSKU (tsukushi, small leucine rich proteoglycan)
- IL22RA1 (interleukin 22 receptor subunit alpha 1)
- SCN2B (sodium voltage-gated channel beta subunit 2)
- RD3 (RD3 regulator of GUCY2D)
- RARG (retinoic acid receptor gamma)
- ZNFX1 (zinc finger NFX1-type containing 1)
- SIRPB2 (signal regulatory protein beta 2)
- SELENOV (selenoprotein V)
- PTPRF (protein tyrosine phosphatase receptor type F)
- ADD1 (adducin 1)
- ATP1B4 (ATPase Na+/K+ transporting family member beta 4)
- MYH9 (myosin heavy chain 9)
- SYN2 (synapsin II)
- PPFIA4 (PPFI scaffold protein A4)
- SMARCE1 (SWI/SNF related BAF chromatin remodeling complex subunit E1)
- NCDN (neurochondrin)
- GAB2 (GRB2 associated binding protein 2)
- TRA2B (transformer 2 beta homolog)
- VPS37D (VPS37D subunit of ESCRT-I)
- TBL1XR1 (TBL1X/Y related 1)
- LHFPL3 (LHFPL tetraspan subfamily member 3)
- UBE2W (ubiquitin conjugating enzyme E2 W)
- ARID3B (AT-rich interaction domain 3B)
- TBC1D9B (TBC1 domain family member 9B)
- CBFA2T3 (CBFA2/RUNX1 partner transcriptional co-repressor 3)
- FHIP2B (FHF complex subunit HOOK interacting protein 2B)
- CSRNP3 (cysteine and serine rich nuclear protein 3)
- PURB (purine rich element binding protein B)
- KDM1B (lysine demethylase 1B)
- B3GNT9 (UDP-GlcNAc:betaGal beta-1,3-N-acetylglucosaminyltransferase 9)
- DYRK1A (dual specificity tyrosine phosphorylation regulated kinase 1A)
- AIRIM (AFG2 interacting ribosome maturation factor)
- TMEM50A (transmembrane protein 50A)
- PGBD5 (piggyBac transposable element derived 5)
- HPCAL4 (hippocalcin like 4)
- SREBF1 (sterol regulatory element binding transcription factor 1)
- ASB7 (ankyrin repeat and SOCS box containing 7)
- TMEM233 (transmembrane protein 233)
- PPP2R2A (protein phosphatase 2 regulatory subunit Balpha)
- TSHZ2 (teashirt zinc finger homeobox 2)
- LRFN1 (leucine rich repeat and fibronectin type III domain containing 1)
- EHD1 (EH domain containing 1)
- TMEM229B (transmembrane protein 229B)
- STK38L (serine/threonine kinase 38 like)
- HTR4 (5-hydroxytryptamine receptor 4)
- ABAT (4-aminobutyrate aminotransferase)
- ARK2C (arkadia (RNF111) C-terminal like ring finger ubiquitin ligase 2C)
- CHTF8 (chromosome transmission fidelity factor 8)
- PCDH1 (protocadherin 1)
- SMARCAD1 (SNF2 related chromatin remodeling ATPase with DExD box 1)
- TNNI1 (troponin I1, slow skeletal type)
- TIMP2 (TIMP metallopeptidase inhibitor 2)
- HTRA2 (HtrA serine peptidase 2)
- AMOTL1 (angiomotin like 1)
- EEF1A2 (eukaryotic translation elongation factor 1 alpha 2)
- CLDN19 (claudin 19)
- SACM1L (SAC1 like phosphatidylinositide phosphatase)
- ZFP36 (ZFP36 zinc finger CCCH-type)
- NCOA1 (nuclear receptor coactivator 1)
- NDST1 (N-deacetylase and N-sulfotransferase 1)
- TMOD2 (tropomodulin 2)
- NPTX1 (neuronal pentraxin 1)
- AAK1 (AP2 associated kinase 1)
- SPNS2 (SPNS lysolipid transporter 2, sphingosine-1-phosphate)
- PFKFB2 (6-phosphofructo-2-kinase/fructose-2,6-biphosphatase 2)
- SCRT2 (scratch family transcriptional repressor 2)
- DBN1 (drebrin 1)
- GJB4 (gap junction protein beta 4)
- FKBP4 (FKBP prolyl isomerase 4)
- BACH2 (BACH transcriptional regulator 2)
- ANKRD13C (ankyrin repeat domain 13C)
- ZNF618 (zinc finger protein 618)
- GRINA (glutamate ionotropic receptor NMDA type subunit associated protein 1)
- PAGR1 (PAXIP1 associated glutamate rich protein 1)
- SYT2 (synaptotagmin 2)
- PAPPA (pappalysin 1)
- ZFTA (zinc finger translocation associated)
- PLAGL2 (PLAG1 like zinc finger 2)
- ARRB1 (arrestin beta 1)
- TFAP2B (transcription factor AP-2 beta)
- SH3PXD2A (SH3 and PX domains 2A)
- NACC2 (NACC family member 2)
- JAKMIP3 (Janus kinase and microtubule interacting protein 3)
- LOC100130705
- CREB1 (cAMP responsive element binding protein 1)
